Glycogenosis, Type IC
Homo sapiens, PathWhiz, Enrichment Map gene sets

Identifier: PW122118

Genes (18):
ENO1 MPC1 SLC2A2 GAPDH GALM PCK1 TPI1 G6PC1 PGAM1 PGAM2 FBP1 MDH2 HK2 GPI PGM1 PANK4 SLC25A11 ALDOA
